Set: abnormal copper homeostasis
Species: Mus musculus (genes given as human orthologs)
Database: Harmonizome dataset MPO Gene-Phenotype Associations
Description: anomaly in the processes involved in the maintenance of an internal equilibrium of copper that is a cofactor in a number of proteins including amine oxidases and chaperone proteins (Mammalian Phenotype Ontology, MP_0003951)
Link: http://www.informatics.jax.org/searches/Phat.cgi?id=MP:0003951
Set type: phenotype
Association: gene-phenotype associations from phenotyping studies of knockout mice
Measurement: association by various assays depending on phenotype

Genes (9):
ATOX1, ATP7A, ATP7B, CCS, CP, PRNP, SCO2, SLC31A1, STEAP3
